Organism: Homo sapiens
Source: ChEA3 tissue library, innate immunity
Content: genes co-expressed with the factor in samples of this tissue

Co-expressed genes (300):
LINC02210, ZBTB20, STARD9, GPR137C, PLCE1, RIC3, USP54, FBN3, CEP44, PDS5B, ZNF826P, C3orf70, RNF180, CCDC180, PCDHB16, GARRE1, CNTN5, PACRG, ZNF286A, CDH8, TTBK1, PTGR2, ZNF345, RBAK, FAM227A,
ZNF483, CCDC90B, FUT9, TMEM179, MBD5, CEP68, FLRT1, ZNF529, BRWD1, FBXO36, DNAH7, GNB5, C12orf76, PCDHB13, ZNF320, CACNA2D2, DGCR5, TRPV3, CEP57, CCDC160, CROCCP3, PCSK2, DISP2, MAP3K9, ZNF8,
ZFP30, AMER2, FBXO16, ETNK2, DNAJC18, GARNL3, ARHGDIG, SLC17A8, UNC79, SANBR, MIGA1, SCRN3, FAM161A, TLCD5, MATN2, SCAI, TMC7, ZFP14, GLRA2, SYT5, AGO3, ARPP21, ZNF451, SSBP2, C17orf75,
CAV2, CSPG4P12, CWF19L2, RO60, ZNF292, RANBP17, SLC26A7, PABPC4L, ZC3H6, PCDHA4, PRDM5, TMEM67, DLGAP1, RSPRY1, SARM1, ZNF445, WDR17, SCAPER, PLA2G12A, ZNF501, TLCD2, KBTBD6, NHLRC2, DNAH6, FAM110C,
ZNF568, CFAP263, XKR4, RUNDC1, ZNF471, TMEM169, PDCD4, KAT14, ZNF623, SH3YL1, JHY, ARID1B, STK33, DYNC2LI1, CNTNAP3B, ZNF605, GRK7, PAAF1, ZNF154, RAD52, RPAIN, ZNF419, MICU3, IFT81, TNRC6B,
TRAF5, ACSL6, CEP97, GABRG3, LRRC37BP1, ZNF347, RP4-800G7.2, TBC1D24, ZNF470, ACTR3B, C1QTNF6, KLHL7, GOLGA6L7, EFCAB7, NEK1, PROM2, CRB1, IFT38, ZNF214, LAMB4, GAREM2, RYR3, DMD, PCMTD2, IZUMO1,
CCP110, TAF9B, CEP112, SLC29A4, SVOP, RBMY2FP, RP11-231P20.6, TTC9B, CBFA2T2, ZNF253, ZNF610, CEP126, NRXN3, ZNF677, ZNF793, TMEM106B, ARB2A, KLHL27, EPB41L4A, MED28, PHIP, FER, EPB41L5, E2F5, ZNF548,
SYTL2, FAM76A, TRPM3, SPAG16, HERC2P3, PCYT1B, B4GALNT1, PLEKHA5, FAM184B, EPM2AIP1, PPIL6, KATNAL1, LYSMD1, TMEM231, CLASP2, PRKN, INTU, IPO9, RBFOX3, EFHC1, PRKAR1A, CHST9, CDH7, KLHL1, MICAL3,
LRIG2, ERBB2, ZNF714, NEGR1, SLITRK2, AKAP9, ZKSCAN1, ZFP64, GABRB3, RFTN2, TRMT9B, HTR1D, RUFY2, TLL1, LRRD1, LSAMP, RPS4XP5, PPIL3, FANK1, GPR173, TCEANC2, BIVM, ATP8A1, RP11-532L16.1, DMC1,
ZNF385D, ZNF827, ZNF37BP, AC006335.11, TMEM68, AS3MT, GLB1L2, EBF1, TMEM130, LETM1P2, PLCXD3, IGHVII-28-2, OSBPL2, KNOP1, DPY19L3, MSANTD4, CIPC, FTO, HACE1, RBMS3, TMPRSS15, PCNX4, SLC7A14, TMEM98, MACROD2,
KAT6B, PSIP1, RNF157, MTND4P30, CTXND1, MYO16, SPIN1, MARK1, CSTPP1, TMPRSS2, ARMCX4, ZNF91, IFT22, MDS2, MAGI2, BMPR1A, AC025335.1, RSBN1, LRRC49, NANOGP1, DDHD1, ZNF84, LLNLF-187D8.1, CHRM3, WDR27,
RIPOR2, KIAA1143, SAMD5, KMT2A, ZFPM2, CFAP206, SKIDA1, ZNF667, CELF5, WBP2NL, BAZ2B, SV2C, AP3B2, FRG2C, SULT1C4, KMT2E, CHRNB4, CCDC40, CPT1C, THOC2, SRCIN1, DNM1P46, DRC3, SENP7, CLDN16

Transcription factor: ZNF250 (zinc finger protein 250)
